# increased invertase activity

Organism: Schizosaccharomyces pombe
Source: PomBase single-locus phenotype annotations

A molecular function phenotype in which the observed rate of invertase activity (beta-fructofuranosidase activity) is increased.

Genes whose perturbation gives this phenotype (1):
- scr1 (DNA-binding transcription repressor, glucose sensing, Scr1): scr1::ura4+ (disruption, Null, Enzyme assay data) PMID:9535817

Identifier: FYPO:0007674
Synonyms: increased beta-fructofuranosidase activity
Parent terms: is a abnormal invertase activity
